protein/peptide accumulation: increased (hydrogen peroxide)
Saccharomyces cerevisiae S288C, Saccharomyces Genome Database phenotype annotations

Parent terms: is a protein/peptide accumulation: increased

Genes whose perturbation gives this phenotype (4):
- AAT2 (aspartate transaminase AAT2): null, classical genetics, increased levels of Gcn4p relative to wt in response to hydrogen peroxide induced oxidative stress PMID:35621265
- RHO5 (Rho family GTPase RHO5): null, classical genetics, ~ 2-fold increase in Trr1p levels after treatment with hydrogen peroxide, compared to little increas PMID:18216266
- SML1 (ribonucleotide reductase inhibiting protein SML1): null, classical genetics, 46% increase in the levels of Rev1p in oxidatively stressed cells PMID:32005731
- UBP2 (ubiquitin-specific protease UBP2): null, classical genetics PMID:25622294
